Organism: Mus musculus
Source: Alliance of Genome Resources disease annotations
Evidence codes: IEA electronic annotation

Associated genes (3):
- Ppard (peroxisome proliferator activator receptor delta): marker via orthology, IEA based on PPARD (Hsa)
- Cyp1a1 (cytochrome P450, family 1, subfamily a, polypeptide 1): implicated via orthology, IEA based on CYP1A1 (Hsa)
- Apob (apolipoprotein B): marker via orthology, IEA based on APOB (Hsa)

Further genes annotated to more specific terms (168):
Abcc2, Abo, Ace, Actr3, Adrb2, Alb, Alox5, Antxr1, Anxa2, Anxa8, Apc, Apoa1, Apoe, Arid1a, Asph, Atg101, Axin2, Bap1, Becn1, Birc3, Braf, Bub1b, Calr, Ccr5, Cdk1,
Cdkn2a, Cdkn2b, Cfl1, Clptm1l, Cycs, Cyp17a1, Dact2, Ddr2, Dpyd, Egf, Epo, Epor, Ezh2, Fas, Fasl, Fgf2, Foxp3, Fscn1, Fut1, Fut2, Fut2b, Gata6, Gli1, Gnas, Gpx3,
Gstm1, Gstm2, Gstm3, Gstm6, Gstp1, Gstp2, Gstp3, Hdac6, Hgf, Hsp90aa1, Hsp90ab1, Idh1, Idh2, Ifitm1, Il10, Il1r2, Il4ra, Il6, Ins1, Ins2, Junb, Keap1, Kit, Kmt2c, Kras,
Krt7, Lcn2, Lrp1b, Mdm2, Met, Mgmt, Mir152, Mir155, Mir192, Mir200b, Mir221, Mir31, Mir494, Mki67, Mmp2, Mmp9, Msln, Mthfr, Mtus1, Muc1, Muc16, Muc2, Muc3a, Muc4, Muc5ac,
Muc5b, Muc6, Nat1, Nat2, Nat3, Ncam1, Nos2, Notch1, Nr1h4, Ogg1, Osbp2, Osbpl7, Panx2, Pawr, Pbrm1, Pir, Ppia, Ppp3ca, Prex2, Prrg4, Prss1, Prss1l, Prss2, Prss3, Prss3l,
Prss56, Ptch1, Pten, Ptgs2, Rac1, Rassf8, Rbp4, Reg1, Reg2, Rictor, Rnf39, Rnf43, Runx1, Runx3, Slc4a4, Slc60a1, Slc7a5, Smad4, Socs3, Sox17, Sox2, Tep1, Tert, Tgfa, Tgfb1,
Tgfbr2, Thbs1, Tjp1, Tnc, Tnfaip3, Try10, Try4, Try5, Ttr, Tymp, Ubr5, Ugt1a7c, Ugt1a8, Ugt1a9, Wdhd1, Wnt9a, Xpo1, Xrcc1

Disease: biliary tract cancer
A hepatobiliary system cancer that results in malignant growth located in the gallbladder or located in the bile duct.
Identifier: DOID:4607
Synonyms: malignant tumour of biliary tract
Parent terms: is a hepatobiliary system cancer
Child terms with annotated genes: gallbladder cancer (43); bile duct cancer (138)
